GOMF_GLUCURONOSYL_N_ACETYLGALACTOSAMINYL_PROTEOGLYCAN_4_BETA_N_ACETYLGALACTOSAMINYLTRANSFERASE_ACTIVITY
Homo sapiens, MSigDB 2026.2.Hs, GO molecular function

glucuronosyl-N-acetylgalactosaminyl-proteoglycan 4-beta-N-acetylgalactosaminyltransferase activity

Exact source: GO:0047238

Members (5):
- CHPF (chondroitin polymerizing factor)
- CHSY1 (chondroitin sulfate synthase 1)
- CHSY3 (chondroitin sulfate synthase 3)
- CSGALNACT1 (chondroitin sulfate N-acetylgalactosaminyltransferase 1)
- CSGALNACT2 (chondroitin sulfate N-acetylgalactosaminyltransferase 2)
